Gene set: HP_NEUROPATHIC_SPINAL_ARTHROPATHY
Species: Homo sapiens
Database: MSigDB 2026.2.Hs, Human Phenotype Ontology
Description: Neuropathic spinal arthropathy. A progressive disorder of vertebral joint degeneration that occurs in the setting of any condition characterized by decreased afferent innervation, involving loss of deep pain and proprioceptive sensation in the vertebral column. Patients most commonly present with symptoms of lower back pain, sitting imbalance, progressive spinal deformity (usually kyphosis), and an audible clicking sound on changing postures. [PMID:29755231]
Exact source: HP:0008443

Members (13):
- EBP (EBP cholestenol delta-isomerase)
- EXT1 (exostosin glycosyltransferase 1)
- EXT2 (exostosin glycosyltransferase 2)
- FKRP (fukutin related protein)
- GDAP1 (ganglioside induced differentiation associated protein 1)
- GMPPB (GDP-mannose pyrophosphorylase B)
- GNE (glucosamine (UDP-N-acetyl)-2-epimerase/N-acetylmannosamine kinase)
- LARGE1 (LARGE xylosyl- and glucuronyltransferase 1)
- MGME1 (mitochondrial genome maintenance exonuclease 1)
- POMT1 (protein O-mannosyltransferase 1)
- POMT2 (protein O-mannosyltransferase 2)
- SH3TC2 (SH3 domain and tetratricopeptide repeats 2)
- SNX14 (sorting nexin 14)
